Set: Prolonged PR Interval (MP:0003896)
Species: Mus musculus
Database: Enrichr library KOMP2 Mouse Phenotypes 2022
Set type: genes associated with a phenotype
Resource: https://www.mousephenotype.org/

Genes (11):
Eral1, Snca, Il2ra, Cbl, Synpo2, Usp53, Pigq, Dennd5b, Shmt2, Rab33b, Gxylt1
